Gene set: PPCDC
Species: Homo sapiens
Database: Harmonizome dataset Pathway Commons Protein-Protein Interactions
Description: phosphopantothenoylcysteine decarboxylase. Biosynthesis of coenzyme A (CoA) from pantothenic acid (vitamin B5) is an essential universal pathway in prokaryotes and eukaryotes. PPCDC (EC 4.1.1.36), one of the last enzymes in this pathway, converts phosphopantothenoylcysteine to 4-prime-phosphopantetheine (Daugherty et al., 2002 [PubMed 11923312]).[supplied by OMIM, Mar 2008] (NCBI Entrez Gene Database, 60490)
Link: http://www.ncbi.nlm.nih.gov/gene/60490
Set type: interacting protein
Association: protein-protein associations from low-throughput or high-throughput protein-protein interaction data
Measurement: association by data aggregation

Genes (4):
- CENPT (centromere protein T)
- DBI (diazepam binding inhibitor, acyl-CoA binding protein)
- PSMA1 (proteasome 20S subunit alpha 1)
- UBC (ubiquitin C)
